Organism: Danio rerio
Source: Gene Ontology annotations
Aspect: molecular function
Evidence codes: IEA electronic annotation

Genes annotated directly (2):
- fshb (follicle stimulating hormone subunit beta): enables, IEA
- lhb (luteinizing hormone subunit beta): enables, IEA

GO term: follicle-stimulating hormone receptor binding
Binding to a follicle-stimulating hormone receptor.
Identifier: GO:0031762
Synonyms: follicle stimulating hormone receptor binding; FSH receptor binding
Parent terms: is a G protein-coupled receptor binding
